AZD5672
Homo sapiens, Probes & Drugs

Targets (4):
- KCNH2 (potassium voltage-gated channel subfamily H member 2): biochemical pActivity 4.96; cellular pActivity 4.62
- CYP3A4 (cytochrome P450 family 3 subfamily A member 4): biochemical pActivity 5.05
- CYP2D6 (cytochrome P450 family 2 subfamily D member 6 (gene/pseudogene)): biochemical pActivity 4.64
- CCR5 (C-C motif chemokine receptor 5): antagonist; biochemical pActivity 9.59; cellular pActivity 9.38; drug target
